Organism: Homo sapiens
Source: Rat Genome Database disease ontology annotations
Evidence codes: IAGP association of genotype and phenotype

Genes annotated directly (1):
- TIMM50 (translocase of inner mitochondrial membrane 50): IAGP from ClinVar; IAGP from OMIM; IAGP from ClinVar PMID:25741868; 2 more

Disease: 3-methylglutaconic aciduria type 9
A 3-methylglutaconic aciduria that has material basis in homozygous mutation in the TIMM50 gene on chromosome 19q13.2.
Identifier: DOID:0070002
Synonyms: 3-methylglutaconic aciduria type IX; 3-methylglutaconic aciduria type IX, MGCA9; 3-methylglutaconic acuduria type IX, MGCA9; MGCA9; TIMM50-RELATED CONDITION
Parent terms: is a autosomal recessive disease; is a 3-methylglutaconic aciduria
